Gene list: GOBP_POSITIVE_REGULATION_OF_NEUROEPITHELIAL_CELL_DIFFERENTIATION
Species: Homo sapiens
Database: MSigDB 2026.2.Hs, GO biological process
Description: positive regulation of neuroepithelial cell differentiation
Exact source: GO:1902913

Members (7):
BMP4 LEF1 IPO7 RPTOR BMP2 CTNNB1 SERPINE1
